# Nop56p-associated pre-rRNA complex

Organism: Homo sapiens
Source: Harmonizome dataset CORUM Protein Complexes
Set type: protein complex
Association: protein-protein complex associations from curated complexes
Measurement: association by literature curation

Genes (104):
- RPS18 (ribosomal protein S18)
- RPS15A (ribosomal protein S15a)
- RPL10 (ribosomal protein L10)
- RPS13 (ribosomal protein S13)
- RPL18A (ribosomal protein L18a)
- EBNA1BP2 (EBNA1 binding protein 2)
- RPL9 (ribosomal protein L9)
- RPL14 (ribosomal protein L14)
- TUBB1 (tubulin beta 1 class VI)
- RPS24 (ribosomal protein S24)
- NAP1L1 (nucleosome assembly protein 1 like 1)
- SCYL2 (SCY1 like pseudokinase 2)
- RPL13A (ribosomal protein L13a)
- MYBBP1A (MYB binding protein 1a)
- RPS3A (ribosomal protein S3A)
- NOP56 (NOP56 ribonucleoprotein)
- RPL31 (ribosomal protein L31)
- H1-3 (H1.3 linker histone, cluster member)
- RPL8 (ribosomal protein L8)
- RPL29 (ribosomal protein L29)
- ACTG2 (actin gamma 2, smooth muscle)
- RPS11 (ribosomal protein S11)
- IGF2BP1 (insulin like growth factor 2 mRNA binding protein 1)
- U2AF1 (U2 small nuclear RNA auxiliary factor 1)
- RPL23A (ribosomal protein L23a)
- RPL6 (ribosomal protein L6)
- RPLP2 (ribosomal protein lateral stalk subunit P2)
- SRP14 (signal recognition particle 14)
- LYAR (Ly1 antibody reactive)
- ACTA2 (actin alpha 2, smooth muscle)
- RPL32 (ribosomal protein L32)
- RPL23 (ribosomal protein L23)
- RPL30 (ribosomal protein L30)
- TUFM (Tu translation elongation factor, mitochondrial)
- RPS7 (ribosomal protein S7)
- TUBA1A (tubulin alpha 1a)
- RPL26 (ribosomal protein L26)
- HNRNPM (heterogeneous nuclear ribonucleoprotein M)
- SRPK1 (SRSF protein kinase 1)
- RPL13 (ribosomal protein L13)
- RPS29 (ribosomal protein S29)
- HNRNPU (heterogeneous nuclear ribonucleoprotein U)
- ILF2 (interleukin enhancer binding factor 2)
- SNU13 (small nuclear ribonucleoprotein 13)
- RPS12 (ribosomal protein S12)
- RPL19 (ribosomal protein L19)
- RPLP1 (ribosomal protein lateral stalk subunit P1)
- RPL35 (ribosomal protein L35)
- RPL36 (ribosomal protein L36)
- RPL21 (ribosomal protein L21)
- HNRNPA1 (heterogeneous nuclear ribonucleoprotein A1)
- EEF1A1 (eukaryotic translation elongation factor 1 alpha 1)
- RPL27A (ribosomal protein L27a)
- RPS9 (ribosomal protein S9)
- RPL3 (ribosomal protein L3)
- EEF2 (eukaryotic translation elongation factor 2)
- RPL17 (ribosomal protein L17)
- RPL5 (ribosomal protein L5)
- RPL12 (ribosomal protein L12)
- RPS14 (ribosomal protein S14)
- RPL7A (ribosomal protein L7a)
- RPS15 (ribosomal protein S15)
- RPS23 (ribosomal protein S23)
- RBM28 (RNA binding motif protein 28)
- RSL1D1 (ribosomal L1 domain containing 1)
- FBL (fibrillarin rRNA 2'-O-methyltransferase)
- GNL3 (G protein nucleolar 3)
- U2AF2 (U2 small nuclear RNA auxiliary factor 2)
- DDX21 (DExD-box helicase 21)
- RPS8 (ribosomal protein S8)
- TOP1 (DNA topoisomerase I)
- DHX9 (DExH-box helicase 9)
- RPL35A (ribosomal protein L35a)
- RPS16 (ribosomal protein S16)
- RPL15 (ribosomal protein L15)
- RPL27 (ribosomal protein L27)
- RPLP0 (ribosomal protein lateral stalk subunit P0)
- RPL39 (ribosomal protein L39)
- RPL22 (ribosomal protein L22)
- RPL18 (ribosomal protein L18)
- NOP58 (NOP58 ribonucleoprotein)
- PWP1 (PWP1 homolog, endonuclein)
- YBX1 (Y-box binding protein 1)
- BRIX1 (biogenesis of ribosomes BRX1)
- RPL11 (ribosomal protein L11)
- TCOF1 (treacle ribosome biogenesis factor 1)
- LUC7L2 (LUC7 like 2, pre-mRNA splicing factor)
- SLC25A5 (solute carrier family 25 member 5)
- H1-10 (H1.10 linker histone)
- NOLC1 (nucleolar and coiled-body phosphoprotein 1)
- ILF3 (interleukin enhancer binding factor 3)
- H2BC14 (H2B clustered histone 14)
- RPL37A (ribosomal protein L37a)
- RPS17 (ribosomal protein S17)
- RPS2 (ribosomal protein S2)
- RPL4 (ribosomal protein L4)
- RPL24 (ribosomal protein L24)
- RPL28 (ribosomal protein L28)
- NUCLEOLIN (nucleolin multifunctional protein)
- NPM1 (nucleophosmin 1)
- RPL7 (ribosomal protein L7)
- RPS6 (ribosomal protein S6)
- RPL10A (ribosomal protein L10a)
- RPL36A (ribosomal protein L36a)

Link: http://mips.helmholtz-muenchen.de/genre/proj/corum/complexdetails.html?id=3055
